lin28b
Homo sapiens, Harmonizome dataset GeneRIF Biological Term Annotations

lin-28 homolog B (C. elegans). The protein encoded by this gene belongs to the lin-28 family, which is characterized by the presence of a cold-shock domain and a pair of CCHC zinc finger domains. This gene is highly expressed in testis, fetal liver, placenta, and in primary human tumors and cancer cell lines. It is negatively regulated by microRNAs that target sites in the 3' UTR, and overexpression of this gene in primary tumors is linked to the repression of let-7 family of microRNAs and derepression of let-7 targets, which facilitates cellular transformation. [provided by RefSeq, Jun 2012] (NCBI Entrez Gene Database, 389421)

Set type: biological term
Association: gene-biological term associations from literature-supported statements describing functions of genes
Measurement: association by literature curation

Genes (20):
- MYCN (MYCN proto-oncogene, bHLH transcription factor)
- MIR132 (microRNA 132)
- RPL22 (ribosomal protein L22)
- LAMTOR5 (late endosomal/lysosomal adaptor, MAPK and MTOR activator 5)
- IL1B (interleukin 1 beta)
- LIF (LIF interleukin 6 family cytokine)
- MIRLET7G (microRNA let-7g)
- MIR26A1 (microRNA 26a-1)
- KLF4 (KLF transcription factor 4)
- KLF2 (KLF transcription factor 2)
- LIN28A (lin-28 RNA binding posttranscriptional regulator A)
- TRIM71 (tripartite motif containing 71)
- LIN28B (lin-28 RNA binding posttranscriptional regulator B)
- KRAS (KRas proto-oncogene, GTPase)
- HACE1 (HECT domain and ankyrin repeat containing E3 ubiquitin protein ligase 1)
- TUT4 (terminal uridylyl transferase 4)
- MIR145 (microRNA 145)
- MYC (MYC proto-oncogene, bHLH transcription factor)
- MIRLET7A1 (microRNA let-7a-1)
- TBP (TATA-box binding protein)
